Disease: Increased endomysial connective tissue
Species: Homo sapiens
Database: DisGeNET, all sources
UMLS: C4022161
Class: Anatomical Abnormality

Score 0.1 to 0.3 (10):
COL6A1, COL6A2, COL6A3, COL12A1, LAMA2, MYH7, SGCG, MYOT, TOR1AIP1, ANO5
